Organism: Danio rerio
Source: FishEnrichr library GO Biological Process 2018
Set type: genes annotated to a Gene Ontology biological process

Genes (51):
- catip (ciliogenesis associated TTC17 interacting protein)
- dub (duboraya)
- sesn1 (sestrin 1)
- ttc36 (tetratricopeptide repeat domain 36)
- mespab (mesoderm posterior ab)
- odad4 (outer dynein arm docking complex subunit 4)
- foxj1b (forkhead box J1b)
- mespaa (mesoderm posterior aa)
- shha (sonic hedgehog signaling molecule a)
- tbx16 (T-box transcription factor 16)
- furina (furin, paired basic amino acid cleaving enzyme a)
- gle1 (GLE1 RNA export mediator)
- tbxta (T-box transcription factor Ta)
- dnah5l (dynein, axonemal, heavy chain 5 like)
- nphp4 (nephronophthisis 4)
- ier2a (immediate early response 2a)
- foxh1 (forkhead box H1)
- bmpr1aa (bone morphogenetic protein receptor type 1Aa)
- ift57 (intraflagellar transport 57 homolog (Chlamydomonas))
- bbs2 (Bardet-Biedl syndrome 2)
- rbp7a (retinol binding protein 7a, cellular)
- mmp21 (matrix metallopeptidase 21)
- bmp2b (bone morphogenetic protein 2b)
- fgf8a (fibroblast growth factor 8a)
- numbl (NUMB like endocytic adaptor protein)
- rfx3 (regulatory factor X, 3 (influences HLA class II expression))
- mcamb (melanoma cell adhesion molecule b)
- ahi1 (Abelson helper integration site 1)
- lpar3 (lysophosphatidic acid receptor 3)
- odad2 (outer dynein arm docking complex subunit 2)
- notch1a (notch receptor 1a)
- fgf4 (fibroblast growth factor 4)
- spaw (southpaw)
- chrd (chordin)
- grk5l (G protein-coupled receptor kinase 5 like)
- dzip1 (DAZ interacting zinc finger protein 1)
- foxj1a (forkhead box J1a)
- ccdc40 (coiled-coil domain 40 molecular ruler complex subunit)
- rargb (retinoic acid receptor, gamma b)
- bbs1 (Bardet-Biedl syndrome 1)
- jazf1b (JAZF zinc finger 1b)
- ccdc39 (coiled-coil domain 39 molecular ruler complex subunit)
- cfl1 (cofilin 1)
- rfx2 (regulatory factor X, 2 (influences HLA class II expression))
- tdp2b (tyrosyl-DNA phosphodiesterase 2b)
- bmpr1ab (bone morphogenetic protein receptor type 1Ab)
- noto (notochord homeobox)
- ttc9c (tetratricopeptide repeat domain 9C)
- bmp4 (bone morphogenetic protein 4)
- hspb7 (heat shock protein family B (small) member 7)
- hspb12 (heat shock protein, alpha-crystallin-related, b12)

Set: determination of left/right symmetry (GO:0007368)
